# response to gonadotropin (GO:0034698)

Organism: Rattus norvegicus
Source: miEAA, GO Annotations indirect mature

microRNAs (3):
- rno-miR-124-3p
- rno-miR-29b-3p
- rno-miR-221-5p
